Organism: Homo sapiens
Source: ChEA3 tissue library, muscle
Content: genes co-expressed with the factor in samples of this tissue

Co-expressed genes (300):
SDR42E1, NEK5, DNAH9, TMPRSS11BNL, KCNG4, STRC, DDX25, AICDA, CCDC38, ANKRD30B, MS4A10, OR7E94P, RP11-402K9.1, AP005901.1, CFAP97D1, MOGAT3, UGT2B15, TTC6, MTND2P39, ANKRD62, RP11-586D19.1, ACKR2, CIBAR1P2, HERC2P4, OR4P1P,
ERICH3, VWA5B1, ADAM3A, SYCP1, GPR26, ACOXL, LINC02898, TLR10, HAMP, HTN3, CRX, AC017081.1, AC017081.3, RP11-153I24.5, KLRK1, CCT6B, RP5-1000K24.2, SLC28A2, GLIPR1L2, OR9G4, HTRA4, LCN15, MEIOC, XKR9, RP11-526A4.1,
ZNF726, EPPIN, MRPS17P1, AP006285.1, AP006285.2, SPATA31C1, RP5-1063M23.3, ZNF257, PRLHR, RPS3AP17, NANOG, GLRA3, LY9, VSIG1, ZNF665, TBC1D30, STMND1, CASP16P, ZNF681, CYP4F8, TRIM73, RP11-192H23.4, UGT1A1, PDCD6IPP2, GSG1,
AP002962.1, BCL2L15, RP11-52B19.10, KCNV1, LRRC74B, ADGRE4P, SLC12A1, LRRD1, EYS, CFAP221, FFAR1, CCR4, SHC4, SLC9A4, OTOA, PRR19, PCDHA9, NWD1, SVOP, LDHAL6CP, TSSC2, SLC6A11, NPFFR1, AL023875.1, ACTR3C,
OR10C1, EPS15P1, TMEM78, SPC25, MAP3K15, ONECUT3, SEC14L6, DNAH7, RP11-566K19.12, ANKRD30BP2, XKR5, ZNF429, RP11-15G8.1, KLK10, ZNF486, UGT8, CYP3A43, SCART1, RP11-153M7.3, CRYBB2P1, ATG10, NLRP12, ECT2L, ZNF826P, GSDMA,
ANKS4B, AC105339.1, PPP5D1P, CYP27C1, NME7, AC073333.1, IZUMO1, RP11-47I22.4, RP11-749H20.3, CHRNB4, AMD1P4, CTC-281F24.3, RP11-290L7.5, SLC9B1, CCDC158, ZBTB8B, AC073065.3, HERC2P8, HERC2P5, POTEI, MORN3, SPP2, GS1-54N10.1, ZNF99, PRAM1,
ZNF675, AF111168.1, CEACAM8, CFHR3, NOX5, DISP2, ARHGAP15, CNR2, RHBG, CCDC27, OR6N2, MGAT4C, FAM186A, GRAMD4P7, CNGB1, AARD, OR4A14P, FUT9, MYO3B, PRR27, PMCHL1, GYG2P1, LGSN, TSLIG3C, ZNF876P,
FAM227A, TDRD12, DRAXIN, HNF4GP1, AGBL4, C4orf36, RP11-574M7.1, GNRHR2, KCNJ15, BEND2, HTN1, AC106901.1, SLC4A8, LCTL, STARD8, RP11-313I2.13, GRHL1, KIR3DX1, SNTN, LYPD5, EFCAB6, ZKSCAN3, RP11-583F2.1, SLCO1A2, MYCBPAP,
XRCC2, WHAMMP3, ZNF157, TCAF2, HSD17B2, CCDC198, FAAP24, RASSF6, BORCS8, DNAAF1, PIPSL, ANKRD36BP2, OR4F13P, ZNF225, TVP23A, COX6B2, TCTN1, KCNAB3, GRAMD4P3, SACK1F, TAT, TOGARAM2, IGHVIII-13-1, ZNF716, TSPAN10,
ESCO2, OR9M1P, PCDHA4, ZNF66, ADH4, OTUD6A, BSND, ORC6, C2orf81, RP1-217P22.2, RP11-570L14.1, HSD17B13, ZDHHC15, UNC79, HRH4, XKR4, PXYLP1, OR2AP1, ZNF430, TTC22, PHKBP2, ADGRF1, TERB1, SLFN12L, ZNF713,
SLC22A20P, SLC6A20, ASZ1, GS1-466O4.5, CDKL5, CYSLTR1, PARP15, MORC4, CREG2, RPL5P2, LLNLF-187D8.1, SYT16, WDR17, TPM4P1, ZNF670-ZNF695, AC111200.2, AL136097.1, KLRD1, ASB3, CFAP54, ZSCAN30, ODF2L, ZNF519, NMUR1, MCF2L2,
RP11-203I2.2, CCDC122, TMEM212, FCRL2, SCLY, RINL, KCNMB1, HMGB1P39, RP11-78E6.1, AC109486.1, TMPRSS12, RP11-286N22.8, RP11-331G2.6, ZNF347, ATP10B, KIF6, CFAP69, RP13-644M16.3, CLCN2, SIAH3, PHKBP1, FTO, TAS2R4, ZC3H11D, SLC60A1

Transcription factor: ZNF492 (zinc finger protein 492)
